Organism: Homo sapiens
Source: DISEASES (Jensen lab), knowledge channel; confidence from 1 to 5

Genes annotated directly (2):
- SAA2 (serum amyloid A2): confidence 3, AmyCo
- SAA1 (serum amyloid A1): confidence 3, AmyCo

Further genes annotated to more specific terms (44):
IKZF1, TSC1, ICOS, IL21, IRF4, AAMP, LIG4, FGFR3, BRAF, CCND1, ACTB, KRT14, KRT1, NOD2, NRAS, PRKCD, ACTG1, STAT3, PWWP3A, MYD88, ADA, FASLG, TNFRSF13C, CTLA4, BTK,
B2M, KRAS, CXCR4, CD81, NFKB2, FCRL4, MS4A1, LRBA, CD19, CASP10, TNFRSF13B, NFKB1, CR2, FAS, MAGT1, MAF, PIK3CD, KRT5, TSC2

Term: lymphoproliferative syndrome
A primary immunodeficiency disease characterized by immune dysregulation typically after viral infection, usually associated with Epstein-Barr viral infection.
Identifier: DOID:0060704
Synonyms: combined immunodeficiency due to ITK deficiency; Duncan's syndrome; Duncan disease; EBVS; Epstein Barr Virus Induced Lymphoproliferative Disease In Males; Epstein Barr Virus Infection, Familial Fatal
Parent terms: is a primary immunodeficiency disease; is a lymphatic system disease; is a Immunoproliferative Disorders
Child terms with annotated genes: lymphoma (19); lymphoplasmacytic lymphoma (5); X-linked immunodeficiency with magnesium defect, Epstein-Barr virus infection, and neoplasia (1); Castleman disease (2); sarcoidosis (1); agammaglobulinemia (17); autoimmune lymphoproliferative syndrome (9); Lymphangiomyoma (2); multiple myeloma (9)
